Set: Memory
Species: Homo sapiens
Database: Harmonizome dataset dbGAP Gene-Trait Associations
Description: The activities involved in the mental information processing system that receives (registers), modifies, stores, and retrieves informational stimuli. The main stages involved in the formation and retrieval of memory are encoding (processing of received information by acquisition), storage (building a permanent record of received information as a result of consolidation) and retrieval (calling back the stored information and use it in a suitable way to execute a given task). (Gene Ontology, GO_0007613)
Set type: trait
Association: gene-trait associations curated from genetic association studies
Measurement: genetic association by data aggregation from genome-wide association and other genetic association studies

Genes (11):
DMD, ROBO2, PSD3, ELOVL6, AEBP2, TTN, PCDH11X, BLZF1, MALRD1, ASCC3, GPC6
